microRNA set: plasma membrane (GO:0005886)
Species: Gallus gallus
Database: miEAA, GO Annotations indirect mature

microRNAs (5):
gga-miR-124a-3p, gga-miR-199-5p, gga-miR-2131-5p, gga-miR-221-3p, gga-miR-23b-5p
